acylglycerol O-acyltransferase activity
Gallus gallus, Gene Ontology annotations

Catalysis of the transfer of an acyl group to an oxygen atom on the acylglycerol molecule.

Identifier: GO:0016411
Parent terms: is a acyltransferase activity, transferring groups other than amino-acyl groups
Child terms with annotated genes: 1-acylglycerol-3-phosphate O-acyltransferase activity (12); 2-acylglycerol O-acyltransferase activity (4); diacylglycerol O-acyltransferase activity (4); mono-olein transacylation activity (2); diolein transacylation activity (2)
Aspect: molecular function
Evidence codes: IEA electronic annotation

Genes annotated directly (2):
- PNPLA2 (patatin like phospholipase domain containing 2): enables, IEA
- PNPLA4 (patatin like phospholipase domain containing 4): enables, IEA

Further genes annotated to more specific terms (17):
DGAT2, TMEM68, AGPAT4, ABHD4, LPGAT1, AGPAT3, MOGAT1, MBOAT2, LCLAT1, PRR29, AGPAT5, LOC112533497, CAPNS2, GPAT2, AGPAT1, AGPAT2, GPAT3
